# mannose transmembrane transport

Organism: Arabidopsis thaliana
Source: Gene Ontology annotations
Aspect: biological process
Evidence codes: IEA electronic annotation

The process in which mannose is transported across a lipid bilayer, from one side of a membrane to the other. Mannose is the aldohexose manno-hexose, the C-2 epimer of glucose. The D-(+)-form is widely distributed in mannans and hemicelluloses and is of major importance in the core oligosaccharide of N-linked oligosaccharides of glycoproteins.

Genes annotated directly (1):
- AT3G19940 (Major facilitator superfamily protein): involved in, IEA

Identifier: GO:0015761
Parent terms: is a hexose transmembrane transport
